Set: Mitochondrial Beta Oxidation WP5241
Species: Homo sapiens
Database: Enrichr library WikiPathways 2024 Human
Set type: genes taking part in a curated pathway
Resource: https://www.wikipathways.org/

Genes (9):
- ACAA2 (acetyl-CoA acyltransferase 2)
- ACADL (acyl-CoA dehydrogenase long chain)
- ACADSB (acyl-CoA dehydrogenase short/branched chain)
- ACSL3 (acyl-CoA synthetase long chain family member 3)
- DECR1 (2,4-dienoyl-CoA reductase 1)
- ECHS1 (enoyl-CoA hydratase, short chain 1)
- ECI1 (enoyl-CoA delta isomerase 1)
- EHHADH (enoyl-CoA hydratase and 3-hydroxyacyl CoA dehydrogenase)
- HSD17B10 (hydroxysteroid 17-beta dehydrogenase 10)
